Organism: Mus musculus
Source: miEAA, miRPathDB GO Molecular function mature

microRNAs (5):
mmu-miR-323-3p, mmu-miR-488-3p, mmu-miR-669g, mmu-miR-1954, mmu-miR-33-5p

microRNA set: voltage-gated potassium channel activity
